MK-212
Homo sapiens, Probes & Drugs

Targets (23):
- ADRA1A (adrenoceptor alpha 1A): biochemical pActivity 6.04
- ADRA1B (adrenoceptor alpha 1B): biochemical pActivity 6.04
- ADRA1D (adrenoceptor alpha 1D): biochemical pActivity 6.04
- ADRA2A (adrenoceptor alpha 2A): biochemical pActivity 6.82
- ADRA2B (adrenoceptor alpha 2B): biochemical pActivity 6.9
- ALDH1A1 (aldehyde dehydrogenase 1 family member A1): biochemical pActivity 4.45
- CYP1A2 (cytochrome P450 family 1 subfamily A member 2): biochemical pActivity 5.7
- CYP2C19 (cytochrome P450 family 2 subfamily C member 19): biochemical pActivity 5.2
- CYP2C9 (cytochrome P450 family 2 subfamily C member 9): biochemical pActivity 5.7
- CYP3A4 (cytochrome P450 family 3 subfamily A member 4): biochemical pActivity 4.8
- HPGD (15-hydroxyprostaglandin dehydrogenase): biochemical pActivity 4.45
- HSD17B10 (hydroxysteroid 17-beta dehydrogenase 10): biochemical pActivity 4.4
- HTR1A (5-hydroxytryptamine receptor 1A): biochemical pActivity 6.1
- HTR1B (5-hydroxytryptamine receptor 1B): biochemical pActivity 6.07
- HTR1D (5-hydroxytryptamine receptor 1D): biochemical pActivity 6.07
- HTR1F (5-hydroxytryptamine receptor 1F): biochemical pActivity 6.07
- HTR2A (5-hydroxytryptamine receptor 2A): agonist; biochemical pActivity 6.0; cellular pActivity 6.14
- HTR2B (5-hydroxytryptamine receptor 2B): agonist; biochemical pActivity 6.5
- HTR2C (5-hydroxytryptamine receptor 2C): agonist, modulator; biochemical pActivity 6.3; cellular pActivity 6.8
- HTR3A (5-hydroxytryptamine receptor 3A): biochemical pActivity 7.54
- KDM4E (lysine demethylase 4E): biochemical pActivity 4.4
- KMT2A (lysine methyltransferase 2A): biochemical pActivity 4.45
- MEN1 (menin 1): biochemical pActivity 4.45
